Organism: Rattus norvegicus
Source: Gene Ontology annotations
Aspect: biological process
Evidence codes: IEA electronic annotation; ISO sequence orthology

Genes annotated directly (1):
- Tnf (tumor necrosis factor): involved in, IEA; ISO

GO term: negative regulation of branching involved in lung morphogenesis
Any process that decreases the rate, frequency, or extent of the process in which a highly ordered sequence of patterning events generates the branched structures of the lung, consisting of reiterated combinations of bud outgrowth, elongation, and dichotomous subdivision of terminal units.
Identifier: GO:0061048
Parent terms: is a negative regulation of multicellular organismal process; is a regulation of branching involved in lung morphogenesis; is a negative regulation of morphogenesis of an epithelium
Regulates: negatively regulates epithelial tube branching involved in lung morphogenesis
